# diphthine synthase activity (GO:0004164)

Organism: Homo sapiens
Source: miEAA, GO Annotations indirect mature

microRNAs (3):
- hsa-miR-769-5p
- hsa-miR-124-3p
- hsa-let-7a-5p
